# physiological umbilical hernia

Organism: Mus musculus
Source: Alliance of Genome Resources curated wild-type expression
Aspect: anatomical structure

Genes expressed here (52):
- Cxcl12 (C-X-C motif chemokine ligand 12): (TS23, RNA in situ) PMID:21267068
- Gtf2ird1 (general transcription factor II I repeat domain-containing 1): (TS17, knock-in reporter) PMID:17239664
- Pdgfrl (platelet-derived growth factor receptor-like): (TS23, RNA in situ) PMID:21267068
- Rnf128 (ring finger protein 128): (TS21, RNA in situ) PMID:12435366
- Tnnc1 (troponin C, cardiac/slow skeletal): (TS23, RNA in situ) PMID:21267068
- Foxd2 (forkhead box D2): (TS23, RNA in situ) PMID:21267068
- Ptprk (protein tyrosine phosphatase receptor type K): (TS22, RNA in situ) PMID:9510027
- Pgap2 (post-GPI attachment to proteins 2): (TS23, RNA in situ) PMID:21267068
- Atp1b1 (ATPase, Na+/K+ transporting, beta 1 polypeptide): (TS23, RNA in situ) PMID:21267068
- Amer1 (APC membrane recruitment 1): (TS23, RNA in situ) PMID:21267068
- Rai14 (retinoic acid induced 14): (TS23, RNA in situ) PMID:21267068
- Tspan13 (tetraspanin 13): (TS23, RNA in situ) PMID:21267068
- Hoxc10 (homeobox C10): (TS21, RNA in situ) PMID:9510030
- Mdk (midkine): (TS23, RNA in situ) PMID:21267068
- Eif2b1 (eukaryotic translation initiation factor 2B, subunit alpha): (TS23, RNA in situ) PMID:21267068
- Lpar2 (lysophosphatidic acid receptor 2): (TS23, RNA in situ) PMID:21267068
- Nrn1 (neuritin 1): (TS23, RNA in situ) PMID:21267068
- Fap (fibroblast activation protein): (TS23, RNA in situ) PMID:21267068
- Nat10 (N-acetyltransferase 10): (TS23, RNA in situ) PMID:21267068
- Fzd8 (frizzled class receptor 8): (TS19, RNA in situ) PMID:18364260
- Fzd4 (frizzled class receptor 4): (TS19, RNA in situ) PMID:18364260
- Akr1c6 (aldo-keto reductase family 1, member C6): (TS23, RNA in situ) PMID:21267068
- Acsm3 (acyl-CoA synthetase medium-chain family member 3): (TS23, RNA in situ) PMID:21267068
- Zfp451 (zinc finger protein 451): (TS23, RNA in situ) PMID:21267068
- Paral1 (PPARG activating RBM14 associated lncRNA 1): (TS23, RNA in situ) PMID:21267068
- Prss23 (serine protease 23): (TS23, RNA in situ) PMID:21267068
- Me2 (malic enzyme 2, NAD(+)-dependent, mitochondrial): (TS23, RNA in situ) PMID:21267068
- Slc25a39 (solute carrier family 25, member 39): (TS23, RNA in situ) PMID:21267068
- Wnt16 (WNT family member 16): (TS19, RNA in situ) PMID:18364260
- Flrt3 (fibronectin leucine rich transmembrane protein 3): (TS23, RNA in situ) PMID:21267068
- Wnt5a (WNT family member 5A): (TS19, RNA in situ) PMID:18364260
- Igf2bp1 (insulin-like growth factor 2 mRNA binding protein 1): (TS23, RNA in situ) PMID:21267068
- Eln (elastin): (TS23, RNA in situ) PMID:21267068
- Tspan5 (tetraspanin 5): (TS21, RNA in situ) PMID:11472858
- Atp6v1b1 (ATPase, H+ transporting, lysosomal V1 subunit B1): (TS23, RNA in situ) PMID:21267068
- Pkd1 (polycystin 1, transient receptor potential channel interacting): (TS20, RNA in situ) PMID:10781953
- Crim1 (cysteine rich transmembrane BMP regulator 1): (TS23, RNA in situ) PMID:21267068
- Nutf2 (nuclear transport factor 2): (TS23, RNA in situ) PMID:21267068
- Bax (BCL2-associated X protein): (TS22, immunohistochemistry) PMID:10739657
- Grb10 (growth factor receptor bound protein 10): (TS22, knock-in reporter) PMID:12829789
- Ly6a (lymphocyte antigen 6 family member A): (TS23, RNA in situ) PMID:21267068
- Gpx7 (glutathione peroxidase 7): (TS23, RNA in situ) PMID:21267068
- Oprk1 (opioid receptor, kappa 1): (TS21, RNA in situ) PMID:9502813
- Cyp3a11 (cytochrome P450, family 3, subfamily a, polypeptide 11): (TS23, RNA in situ) PMID:21267068
- Gdnf (glial cell line derived neurotrophic factor): (TS23, RNA in situ) PMID:8808409; (TS19, RNA in situ) PMID:8808409
- Heatr1 (HEAT repeat containing 1): (TS23, RNA in situ) PMID:21267068
- Pgk1 (phosphoglycerate kinase 1): (TS23, RNA in situ) PMID:21267068
- Enpep (glutamyl aminopeptidase): (TS23, RNA in situ) PMID:21267068
- Fzd6 (frizzled class receptor 6): (TS19, RNA in situ) PMID:18364260
- Trp53 (transformation related protein 53): (TS22, immunohistochemistry) PMID:10739657
- Plpp3 (phospholipid phosphatase 3): (TS19, knock-in reporter) PMID:19123136
- Cse1l (chromosome segregation 1 like): (TS23, RNA in situ) PMID:21267068

Further genes annotated to more specific terms (13):
Kpna1, Kit, Mapk13, Zbtb7b, Thy1, Krt5, Psmd12, Serpinb1b, Arl8b, Rab3d, Col18a1, Erc2, Lypd3

Identifier: EMAPA:18404
Parent terms: part of integumental system; part of umbilical cord
Child terms with annotated genes: physiological umbilical hernia dermis (10); physiological umbilical hernia epidermis (10)
